hsa-let-7f-1-3p
Homo sapiens, DIANA-TarBase v9

Targets supported by HITS-CLIP (626):
AASDHPPT, ABAT, ABHD2, ABHD3, ABI2, ACSL3, ACTR3, ADAM22, ADAM23, ADCY3, ADGRL3, ADRB2, AFF1, AFF4, AGO2, AHCTF1, AKAP11, AKT3, ANAPC4, ANKHD1, ANKRD17, ANKRD28, ANP32E, APBB2, API5,
AQR, ARGLU1, ARHGAP11A, ARHGAP12, ARHGAP26, ARHGAP39, ARHGEF12, ARID2, ARID4B, ARID5B, ARL5A, ARL6IP5, ARL8B, ASAP1, ASPM, ASXL1, ASXL2, ATAD5, ATP11B, ATP2B1, ATP8A1, ATXN1, ATXN1L, ATXN7, AUTS2,
AVL9, B3GALT1, BACH2, BAZ1B, BAZ2B, BBX, BCL6, BDNF, BDP1, BICRAL, BIRC6, BLTP1, BMAL2, BMPR2, BRPF3, BTAF1, BTBD10, BTG3, C6orf62, CAB39, CACNA2D1, CACUL1, CALM2, CAMSAP1, CAMTA1,
CAND1, CAPN7, CASD1, CBLN4, CCDC82, CCNA2, CCNI, CCNL2, CCNY, CCNYL1, CCT6A, CD46, CD53, CDC42, CDH1, CDK2, CDK6, CDKN2AIP, CEMIP, CEPT1, CHD1, CHP1, CHST10, CIRSR, CKAP2L,
CKAP5, CLASP1, CLIC4, CLIP1, CLK1, CNOT6, CNOT6L, COBLL1, COL12A1, COL1A2, CPD, CPEB4, CPSF2, CPSF3, CPSF6, CPSF7, CREB1, CREBBP, CREBRF, CREM, CRKL, CRPPA, CSGALNACT1, CSNK1A1, CTCF,
CTDSPL2, CTNND2, CXXC5, CYB561, CYP1B1, CYP26B1, DAAM1, DCAF6, DCTN6, DDHD2, DDX3Y, DEK, DENND2B, DGKH, DLST, DMXL2, DNAJA1, DNAJA2, DNAJC13, DNMT1, DOCK7, DOP1A, DPYSL3, DST, DTL,
DUSP7, DVL2, DYNC1I2, ECT2, EEA1, EFCAB7, EGLN1, EHBP1, EIF1, EIF2AK3, EIF3J, EIF5B, ELAVL1, ELK4, ELOVL5, EMC2, ENSG00000258864, ENSG00000273217, ENSG00000274944, ENSG00000282034, ENSG00000283228, ENSG00000283761, ENSG00000287856, ENSG00000289694, EOGT,
EPB41L1, EPB41L4A, EPC1, EPHA4, ERBB3, ERC1, ERN1, F3, FAIM, FAM133B, FAM13B, FAM171A1, FAM193B, FAM219A, FANCF, FAT1, FERMT2, FKBP7, FLI1, FLRT3, FMNL2, FMR1, FNIP1, FOSL2, FOXJ3,
FRK, FRYL, FUBP1, FZD3, GABARAPL1, GABPB2, GALNT10, GATAD2B, GCN1, GFRA1, GGNBP2, GIGYF2, GLG1, GLRB, GLRX, GNA11, GNAQ, GOLGA2, GPAT3, GPATCH2L, GPATCH8, GPR155, GRIN2B, GRSF1, GTF2A1,
GTPBP10, HACD3, HAPSTR1, HDAC10, HDIP1, HERC1, HERPUD1, HHIP, HIF1A, HIPK1, HIPK2, HIPK3, HIVEP1, HMGB1, HMGCS1, HNRNPA1, HNRNPD, HPCAL1, HS6ST2, HSF2, HSP90B1, IBTK, ID1, ID2, ID4,
IDH2, IER5, IER5L, IK, INPP5F, IQSEC1, IRAK4, IREB2, IRF2BPL, IRS1, IRS2, IRX3, ISL1, JAG1, JAK2, JUND, KAT6B, KBTBD6, KBTBD8, KCMF1, KDM6A, KDM7A, KHSRP, KIAA1217, KIF21A,
KIN, KLF10, KLF4, KLF6, KLHDC2, KMT2C, KMT2D, KRAS, KTN1, LAMC1, LAMTOR3, LANCL1, LBR, LDHA, LEPROTL1, LHFPL2, LIN54, LIN7C, LMAN1, LMTK2, LNPK, LONRF2, LPGAT1, LRP8, LSM14A,
LYN, LYSMD2, MACIR, MAGT1, MALRD1, MAN1A1, MAOB, MAP1B, MAP2K1, MAP2K4, MAP4K5, MAPRE1, MARCHF5, MARCHF6, MARCKS, MARK3, MAST4, MASTL, MAT2B, MBNL1, MBNL2, MDM2, MED13L, MED14, MET,
MGAT4C, MIGA1, MINDY3, MKLN1, MLLT10, MN1, MORF4L1, MSANTD3-TMEFF1, MSL1, MTMR4, MYBL1, MYCBP, MYL6, MYO6, NAA50, NAB1, NAP1L3, NBEAL1, NCBP1, NCBP3, NDFIP1, NDRG3, NDUFAB1, NEK6, NFASC,
NFAT5, NFIC, NIPA2, NIPBL, NOMO3, NOVA1, NPAT, NR2F2, NR3C1, NRIP1, NRP1, NSD2, NSD3, NUP133, NUP153, NUP160, NUP85, NUS1, OGT, OPA1, OTUD6B, PAFAH1B1, PAK2, PALLD, PANK1,
PANK3, PAPOLG, PAXBP1, PCGF5, PCMTD1, PCNA, PDAP1, PDCD2, PDCD6IP, PDE1C, PDE7A, PDS5B, PEDS1-UBE2V1, PFKFB3, PHACTR4, PHB1, PHC3, PHF20L1, PHIP, PHLPP1, PI4KA, PIAS1, PLP1, PMEPA1, PNISR,
PNN, PNRC1, POLR2H, POLR3D, POT1, PPAT, PPIG, PPM1H, PPP1CB, PPP1R16B, PPP2R5A, PPP4R2, PPP4R3A, PPP4R3B, PPP6R3, PRDM2, PRDM8, PRDX1, PRELID1, PRICKLE2, PRPF39, PRRC2B, PSD3, PSME4, PTEN,
PTK2, PTPRK, PUM1, PUM2, PURB, PWP1, PXK, QKI, RAB10, RAB21, RAB22A, RAB2A, RAB5A, RAB6A, RAB8B, RABGAP1, RAMP1, RAPGEF6, RB1CC1, RBBP7, RBFOX2, RBL1, RBM12, RBM14, RBM24,
RBM5, RCAN2, RCC1, RECK, REPS2, REV3L, RFX3, RGMB, RHOT1, RICTOR, RLF, RNF141, RNF144A, RNF152, RNF19B, RNF40, RNGTT, ROCK2, RPL10A, RPL37, RPS6KA3, RRAGD, RSBN1, RTF1, SACM1L,
SAMD4B, SAMD8, SAP30L, SART3, SCAF8, SCCPDH, SCRN1, SEL1L, SEMA7A, SENP6, SEPTIN2, SERBP1, SETX, SF3B1, SGK1, SGTB, SHANK2, SHANK3, SHOC2, SIPA1L1, SIPA1L2, SIX4, SKI, SKIL, SLBP,
SLC25A13, SLC25A3, SLC2A1, SLC35B3, SLC38A9, SLC41A1, SLC41A3, SLC6A15, SLC71A1, SLC7A1, SLITRK4, SMG7, SMNDC1, SMURF2, SNAI2, SOCS6, SORCS3, SORT1, SOS2, SP2, SP4, SPATA13, SPIN1, SPINT2, SPRED1,
SPRY4, SRCAP, SRP72, SRSF2, SSR3, STIM2, STX7, STXBP6, SYNCRIP, TAFA2, TAOK3, TAX1BP1, TBC1D23, TEAD1, TENM3, TES, TESMIN, TET2, TFDP2, TGFBR1, THAP12, THBD, THOC2, TIMM13, TIMP1,
TJP1, TLE4, TM2D3, TM9SF3, TMED7, TMED9, TMEFF1, TMEM164, TMEM178B, TMEM43, TMEM67, TMSB10, TNFRSF10B, TNFRSF21, TNS3, TOGARAM1, TOMM34, TRERF1, TRIO, TRPM7, TRPS1, TSC22D1, TSC22D2, TULP3, TXN,
UBE2F, UBE2H, UBE2J2, UBE2V1, UBE3A, UBR5, UBR7, ULK1, UNC50, UPF2, USF3, USP14, USP28, USP34, USP9X, VDAC2, VIRMA, VKORC1L1, VPS13C, VTI1B, WAC, WDR47, WDR48, WNT5A, XIAP,
XPO1, YES1, YTHDC1, ZBTB18, ZBTB20, ZDHHC13, ZDHHC17, ZFAND6, ZFP36L2, ZFYVE21, ZNF106, ZNF207, ZNF281, ZNF292, ZNF407, ZNF430, ZNF451, ZNF570, ZNF644, ZNF654, ZNF664, ZNF727, ZNF736, ZNRF3, ZRANB1,
ZSWIM6

Targets supported by HITS-CLIP, PAR-CLIP (55):
THBS1, RIF1, MAML2, CREBL2, CSNK1G3, KANSL1, ITCH, DSTN, FKBP1A, SPG11, DNAJB1, NUFIP2, PPM1K, ST8SIA4, UBA6, ETV5, SYPL1, CHD9, ZNF652, ASAP2, AP1G1, SPOPL, OTUD7B, PPP1R9B, TULP4,
FOXO1, TCF7L2, PSAT1, YTHDF3, SELENOT, POU2F1, ZNF141, CSDE1, MIER3, HSP90AA1, NCAM1, HSP90AB1, TAOK1, HECTD1, MED13, XPO7, ATRX, TRA2B, WTAP, HIC2, SETD5, SEC24A, ACBD3, INSIG1, MORF4L2,
ARID1A, MKNK2, RNF44, UBQLN1, SMIM13

Targets supported by PAR-CLIP (181):
TUSC2, DLG5, LIPG, CBFB, WASHC4, SHARPIN, PPP1R12A, DPH6, RAN, IPO7, PAM, PPTC7, ZDHHC18, BCAT2, ABI1, TMEM209, ATG9A, OSER1, GSK3A, HNRNPA2B1, CCDC127, DCBLD2, NCAPH, PDE12, PRPS1L1,
CAMK4, WIPF2, SESN3, PHF10, LAMTOR5, RMND5A, SIK3, POLR1B, RPL3, WDR74, EFNA1, DMPK, HOXC8, EDEM3, ANKFY1, ARF4, TRIM23, DHX34, NUDT3, ZFX, ACSL4, DENND1B, LCOR, RNMT, GAN,
PRPS1, MED31, GANAB, EEF2, ALCAM, EIF4B, DOCK3, SLC25A46, B3GNT2, KHDC4, KMT2A, MARS1, CDKN1B, BPNT2, SMS, ABCC4, SMARCD1, TMEM156, RCHY1, TRMT10B, CRIM1, PSMD1, TTN, ADCY9, EIF2S3,
JAG2, GNA13, TMED8, RPS24, TENT5A, FLOT2, TTF2, EIF3E, CLTC, GLTP, DCAF8, VCL, SLC38A1, PLS3, NPTX1, PGK1, TRIB1, CCND3, HNRNPK, MT2A, MAP3K2, PPARG, SOCS5, GABARAP, MT-CO1,
TFG, LARP4, BRMS1L, SBNO1, UGCG, PPIL4, RASA1, CNOT4, EGR2, POLK, AMOTL2, PARD6B, ITGA2, SYNJ2, ZNF367, RNF139, ZDHHC16, SFSWAP, SCD5, FBN1, FKBP4, ASB6, PI4KB, STK40, EIF1AX,
DLG1, LATS2, PABPC3, RNF182, NAA40, CUX1, CCT8, OR12D3, H4C3, WBP2, PUM3, RTN4, PLAU, MTPN, ZNF804A, PRMT2IP, G3BP1, AAK1, CCPG1, LGALSL, ZNF462, RUVBL1, SSBP1, STT3A, DYNLL2,
ESF1, STK35, IMPDH1, ZBTB41, CLDND1, TMEM245, EP300, PARP6, COX7A2, SEC23A, GDI1, EIF4A2, ZNF518A, ATF7IP, METAP2, C2orf69, SIAH2, FAM177A1, MRPL49, CTH, SON, BCL2L11, CXCL8, PTBP3, VHL,
RBM6, ZMAT2, PRKCSH, PURA, KCNS3, AUP1

Targets supported by qCLASH (2):
PIK3C3, FOXO3
